TG(18:3(9Z,12Z,15Z)/15:0/20:5(5Z,8Z,11Z,14Z,17Z))
Homo sapiens, Harmonizome dataset HMDB Metabolites of Enzymes

Link: http://www.hmdb.ca/metabolites/HMDB55158
Set type: metabolite
Association: protein-metabolite associations by manual literature curation
Measurement: association by literature curation

Genes (34):
P4HB LIPE APOE LIPF APOA5 LIPA CEL DGAT2 CETP LPL MTTP APOA1 PNPLA3 CPT1B APOC3 APOA4 LIPG PNLIPRP1 CPT2 MOGAT1 PNPLA4 LIPC DGAT1 PNLIP CD36
CES1 MOGAT3 MGLL PLB1 MOGAT2 PNLIPRP2 SLC27A1 CPT1A APOB
